Organism: Drosophila melanogaster
Source: Gene Ontology annotations
Aspect: biological process
Evidence codes: IGI genetic interaction; IMP mutant phenotype

Genes annotated directly (2):
- Pink1 (PTEN-induced putative kinase 1): involved in, IMP PMID:20194754; IGI with CanA1 PMID:38238520
- park (parkin): involved in, IMP PMID:20194754; IMP PMID:24192653

GO term: type 2 mitophagy
The selective autophagy process in which a mitochondrion is degraded by macroautophagy in a process initiated by mitochondrial depolarization (mtDepo) followed by Parkin binding, and ubiquitination of outer membrane proteins, to remove potentially harm-inducing dysfunctional/damaged mitochondria.
Identifier: GO:0061734
Synonyms: Park2-mediated mitophagy in response to mitochondrial depolarization; parkin-mediated mitophagy in response to mitochondrial depolarization; PRKN-mediated mitophagy in response to mitochondrial depolarization
Parent terms: is a mitophagy
